quinolinate biosynthetic process
Drosophila melanogaster, Gene Ontology annotations

The chemical reactions and pathways resulting in the formation of quinolinate, the anion of quinolinic acid, also known as 2,3-pyridinedicarboxylic acid.

Identifier: GO:0019805
Synonyms: quinolinate anabolism; quinolinate biosynthesis; quinolinate formation; quinolinate synthesis
Parent terms: is a dicarboxylic acid biosynthetic process; is a quinolinate metabolic process; is a pyridine-containing compound biosynthetic process
Aspect: biological process
Evidence codes: IEA electronic annotation

Genes annotated directly (1):
- cn (cinnabar): involved in, IEA
